KIAA0232 (Homo sapiens): relations recorded in curated interaction databases

KIAA0232 interacts with ADAMTS13 (BioGRID) [PMID 33961781]; ADAMTS4 (IntAct/BioGRID) [PMID 28514442, 33961781]; ALB (IntAct/BioGRID) [PMID 15174051]; AP2M1 (BioGRID) [PMID 26186194]; BICD1 (BioGRID) [PMID 28718761]; BRINP3 (IntAct/BioGRID) [PMID 28514442, 33961781]; C2CD4A (BioGRID) [PMID 33961781]; C2CD4B (BioGRID) [PMID 33961781]; C6orf136 (BioGRID) [PMID 33961781]; CBX6 (BioGRID) [PMID 33961781]; CCL26 (BioGRID) [PMID 33961781]; CHIC1 (BioGRID) [PMID 33961781]; CHRM5 (BioGRID) [PMID 33961781]; CNOT2 (BioGRID) [PMID 29395067]; CNOT6L (BioGRID) [PMID 29395067]; CNOT9 (BioGRID) [PMID 29395067]; CSNK2B (BioGRID) [PMID 33961781]; DCAF7 (BioGRID) [PMID 33961781]; DOCK5 (IntAct/BioGRID) [PMID 28514442, 33961781]; DUSP16 (BioGRID) [PMID 33961781]; DYRK1A (IntAct/BioGRID) [PMID 23602568, 30773093]; DYRK1B (IntAct/BioGRID) [PMID 23602568, 32707033]; FANCD2OS (BioGRID) [PMID 33961781]; FBXO10 (BioGRID) [PMID 33961781]; FGF14 (BioGRID) [PMID 33961781].
KIAA0232 interacts with FGFRL1 (IntAct/BioGRID) [PMID 28514442]; FOXD4 (IntAct/BioGRID) [PMID 28514442]; FOXD4L6 (IntAct/BioGRID) [PMID 26186194, 28514442, 33961781]; FRMD1 (IntAct/BioGRID) [PMID 28514442, 33961781]; HCFC2 (IntAct/BioGRID) [PMID 28514442]; HNRNPL (BioGRID) [PMID 28611215]; HOOK1 (BioGRID) [PMID 28718761]; HOOK2 (IntAct) [PMID 34882091]; HSD17B7P2 (BioGRID) [PMID 33961781]; IQCN (IntAct/BioGRID) [PMID 28514442, 33961781]; KRT2 (BioGRID) [PMID 33961781]; LECT2 (BioGRID) [PMID 33961781]; LINC01588 (BioGRID) [PMID 33961781]; MAP10 (BioGRID) [PMID 33961781]; MCM5 (BioGRID) [PMID 33961781]; MFAP5 (BioGRID) [PMID 33961781]; NAT8L (IntAct/BioGRID) [PMID 26186194, 28514442, 33961781]; NOL9 (IntAct/BioGRID) [PMID 28514442, 33961781]; NUP210P1 (BioGRID) [PMID 33961781]; ODAPH (IntAct/BioGRID) [PMID 28514442, 33961781]; PIP (BioGRID) [PMID 33961781]; PRKN (BioGRID) [PMID 35256949]; PTP4A3 (BioGRID) [PMID 33961781]; RGS3 (IntAct/BioGRID) [PMID 28514442, 33961781]; RPL10 (BioGRID) [PMID 33961781].
KIAA0232 interacts with RPL28 (IntAct/BioGRID) [PMID 28514442]; SFN (IntAct/BioGRID) [PMID 36931259]; SHANK3 (IntAct/BioGRID) [PMID 21653829]; SIRT6 (IntAct/BioGRID) [PMID 28514442]; SLC35F6 (IntAct/BioGRID) [PMID 16169070]; SNAPC4 (BioGRID) [PMID 33961781]; SOCS6 (IntAct/BioGRID) [PMID 26186194, 28514442]; SOCS7 (BioGRID) [PMID 33961781]; SSH3 (IntAct/BioGRID) [PMID 28514442, 33961781]; STK40 (BioGRID) [PMID 28089446]; TPTE2 (IntAct/BioGRID) [PMID 28514442, 33961781]; TRAF3 (IntAct) [PMID 34591642]; TRIM41 (IntAct/BioGRID) [PMID 28514442]; TSPYL1 (IntAct/BioGRID) [PMID 28514442, 33961781]; TSPYL6 (IntAct/BioGRID) [PMID 28514442]; USP36 (IntAct/BioGRID) [PMID 26186194, 28514442, 33961781]; VIRMA (BioGRID) [PMID 29507755]; WNK1 (IntAct) [PMID 20936779]; XRRA1 (BioGRID) [PMID 33961781]; YWHAB (IntAct/BioGRID) [PMID 36931259]; YWHAE (IntAct/BioGRID) [PMID 20936779, 36931259]; YWHAG (IntAct/BioGRID) [PMID 36931259]; YWHAH (IntAct/BioGRID) [PMID 36931259]; YWHAZ (IntAct/BioGRID) [PMID 20936779, 36931259]; ZBBX (IntAct/BioGRID) [PMID 28514442, 33961781].
KIAA0232 interacts with ZNF408 (IntAct/BioGRID) [PMID 28514442].